Gene set: GOBP_ODONTOGENESIS
Species: Homo sapiens
Database: MSigDB 2026.2.Hs, GO biological process
Description: odontogenesis
Exact source: GO:0042476

Members (80):
ACP4, ALPL, AMBN, AMELX, AMELY, AMTN, ANKH, ANKRD11, APCDD1, AQP1, AQP3, AQP5, AQP6, ASPN, AXIN2, BCOR, BMP2, BMP4, BSG, CAMP, CD34, CEMP1, CFTR, COL1A1, COL1A2,
CSF3R, CTNNA1, DSPP, EDA, EDN1, ENAM, FAM20A, FAM20C, FGF8, FGFR2, FOXC1, FOXI3, GAS1, GLI2, HACD1, HDAC1, HDAC2, ID3, INHBA, ITGB6, KLK4, KLK5, LAMB1, MMP20, MSX1,
ODAM, ODAPH, OSR1, OSR2, PITX2, RELT, RHOA, ROGDI, SCN10A, SCN5A, SERPINE1, SHH, SLC24A4, SLC34A1, SLC4A2, SP6, SSUH2, STIM1, TBX1, TFAP2A, TGFB1, TGFB2, TGFB3, TMT1A, TSPEAR,
TUFT1, WLS, WNT10A, WNT6, ZNF22
